Organism: Homo sapiens
Source: DrugCentral

Targets (16):
- HTR2A (5-hydroxytryptamine receptor 2A): pKi 6.703; gpcr
- HTR2C (5-hydroxytryptamine receptor 2C): pKi 6.479; gpcr
- CYP2D6 (cytochrome P450 family 2 subfamily D member 6 (gene/pseudogene)): pIC50 5.821; enzyme
- SLC6A3 (solute carrier family 6 member 3): pKi 5.749; transporter
- ADRA1D (adrenoceptor alpha 1D): pKi 5.847; gpcr
- SLC6A2 (solute carrier family 6 member 2): pKi 5.695; transporter
- SIGMAR1 (sigma receptor chaperone 1): pKi 6.312; membrane receptor
- HRH1 (histamine receptor H1): antagonist; mechanism of action; pKi 7.432; gpcr
- HTR2B (5-hydroxytryptamine receptor 2B): pKi 5.96; gpcr
- CHRM3 (cholinergic receptor muscarinic 3): pKi 7.022; gpcr
- CHRM1 (cholinergic receptor muscarinic 1): pKi 6.963; gpcr
- CHRM4 (cholinergic receptor muscarinic 4): pKi 7.097; gpcr
- CHRM2 (cholinergic receptor muscarinic 2): pKi 6.785; gpcr
- ADRA2A (adrenoceptor alpha 2A): pKi 5.791; gpcr
- ADRA2B (adrenoceptor alpha 2B): pKi 5.604; gpcr
- CHRM5 (cholinergic receptor muscarinic 5): pKi 6.644; gpcr

Compound: dimenhydrinate
